Plasmodium falciparum CAMP/Malaysia: curated Gene Ontology annotations
Source: UniProt-GOA
Evidence codes: ISS sequence or structural similarity; TAS traceable author statement

extracellular region (cellular component, GO:0005576)
- MSP1 (Merozoite surface protein 1): located in, ISS
- MSP9 (Merozoite surface protein 9): located in, ISS

plasma membrane (cellular component, GO:0005886)
- P19214 (Erythrocyte-binding antigen 175): located in, TAS
- MSP2 (Merozoite surface protein 2): located in, ISS
- MSP1: located in, ISS
- MSP9: located in, ISS

vacuolar membrane (cellular component, GO:0005774)
- MSP1: located in, ISS
